# L-ascorbic acid transmembrane transport

Organism: Drosophila melanogaster
Source: Gene Ontology annotations
Aspect: biological process
Evidence codes: ISS sequence or structural similarity

The process in which L-ascorbic acid is transported across a lipid bilayer, from one side of a membrane to the other. L-ascorbate, (2R)-2-[(1S)-1,2-dihydroxyethyl]-4-hydroxy-5-oxo-2,5-dihydrofuran-3-olate, is vitamin C and has co-factor and anti-oxidant activities in many species.

Genes annotated directly (1):
- CG6293 (uncharacterized protein): involved in, ISS

Identifier: GO:0015882
Synonyms: L-ascorbate transport; vitamin C transport
Parent terms: is a monosaccharide transmembrane transport; is a vitamin transmembrane transport; is a carboxylic acid transmembrane transport
